# Other ureteric obstruction

Organism: Homo sapiens
Source: Enrichr library DisGeNET
Set type: genes associated with a disease
Resource: https://www.disgenet.org

Genes (41):
ABL1, ACE, ADAMTS1, ADM, AKT1, ARG1, ARG2, B2M, BECN1, CAT, CCN2, CFL1, COL1A1, COL1A2, CYP2J2, DRD1, EDN1, FN1, GFER, GJA4, GJA5, GJB6, HSD11B2, ICAM1, IFNG,
IL1B, IRF1, KEAP1, LUM, MTOR, NPPA, NQO1, PAK2, PDGFB, RELB, ROMO1, SERPINE1, SKIL, TNF, TNFRSF1A, TNFRSF1B
